Organism: Homo sapiens
Source: Enrichr library Rare Diseases GeneRIF ARCHS4 Predictions
Set type: genes associated with a disease
Resource: https://www.ncbi.nlm.nih.gov/gene/about-generif

Genes (200):
ACSL1, ACTN1, ACTR2, ADD1, AKT1, ANO6, ANXA11, ANXA6, APH1A, APLP2, AQP9, ARAP1, ARHGAP31, ARHGEF11, ARHGEF2, ARL8A, ARSA, ATRN, ATXN7L3, BCL3, C1R, C1S, CAPN2, CAPNS1, CAPZB,
CCR1, CD68, CD81, CD93, CDC42BPB, CDC50A, CEBPB, CEBPD, CHMP4B, CHPF2, CHST15, CLCN7, CLPTM1, CTDSP1, CTSA, CTSS, CTSZ, DENND5A, DNAJC5, DNM2, DYSF, ECE1, EFHD2, EHBP1L1, EHD1,
ELF4, ENG, EPAS1, FAM20C, FCGRT, FLII, FOSL2, FURIN, GAA, GAK, GNAI2, GNB1, GNB2, GNS, GRINA, GRN, H6PD, HCK, HEXB, HLA-A, IFNGR2, IGF2R, IL13RA1, IL6R, INF2,
ISY1-RAB43, ITM2B, KHNYN, KLF13, LAMB2, LAMP1, LASP1, LILRB2, LILRB3, LITAF, LRP1, LRP10, MAN2B1, MAPKAPK2, MCL1, MGAT1, MGAT4B, MINK1, MMP14, MOGS, MSN, MVP, MYH9, MYO9B, NACC2,
NADK, NAGLU, NCF2, NDST1, NFE2L1, NIBAN2, NUCB1, OGFR, OGFRL1, OS9, P4HB, PACSIN2, PALM2AKAP2, PBX2, PFKFB3, PHC2, PICALM, PILRA, PIP5K1C, PLEKHM2, PLEKHO2, PLXNB2, PLXND1, PNPLA6, PPARD,
PPP1R12C, PPP1R18, PPP1R9B, PPP3R1, PRKACA, PRKCD, PSAP, PXDC1, PXN, RAB35, RAB5B, RAB5C, RAB7A, RAPGEF1, RIPK1, RRBP1, RXRA, SBNO2, SDF4, SEC14L1, SEC61A1, SECTM1, SEPTIN9, SH3BP5L, SIRPA,
SLC15A3, SLC16A3, SLC38A10, SLC39A7, SPI1, SPSB1, SQOR, SQSTM1, STAT3, STAT6, STK40, SUN2, SURF4, TAOK2, TBC1D2B, TBC1D9B, TCIRG1, TFE3, TGFBR2, TGOLN2, TIMP2, TLN1, TLR2, TLR4, TLR8,
TMBIM1, TMEM127, TMEM63B, TNFAIP2, TNFRSF1A, TNFRSF1B, TNIP1, TNS3, TOM1, TPCN1, TPM4, TPP1, TRIM25, TRIM8, TTYH3, TYMP, UPF1, USF2, VASP, WBP2, WDR1, WDR81, WDTC1, ZDHHC5, ZYX

Set: AL amyloidosis
